Organism: Homo sapiens
Source: Harmonizome dataset COSMIC Cell Line Gene Mutation Profiles
Set type: cell line
Association: gene-cell line associations by mutation of gene in cell line
Measurement: gene mutation by data aggregation

Genes (724):
OR7D2 KCNB2 EPHA8 H2BC9 BPIFC BLTP2 OR7G3 ZNF701 DNAH10 ME1 ZNRF4 LMOD2 OR8D4 TMEM132D IQCH GALNT13 SLCO1C1 API5 SEC16A ACTBL2 OR2L2 CLCN7 COL13A1 POLR1D PDE8A
IL1RAPL1 EFHD1 HARS1 NPHP3 FLT4 EIF2AK2 OR12D3 ZNF358 FCAR CNTNAP5 SLITRK1 HOGA1 AURKC VPS54 ZFHX4 CNGA3 FGF7 CELA1 STAB2 SCN7A ANKIB1 SHC3 KRTAP10-4 TUBA3E MGAT4A
ZIM2 ASRGL1 OPA1 NANS SLAMF6 OR2C3 CACNA1S TRANK1 ZNF708 PPP6R1 OR1L3 BAZ2A OBSCN GUCY2F SUN5 CYP11B1 ADGRG3 RYR3 ZNF202 HEY2 LARP1B RAD51AP2 OR13G1 EHMT2 SDK1
UMODL1 CCDC120 CCDC141 OR5H14 RAI14 PDXDC2P-NPIPB14P DNAH8 DNAH12 PTPRT ABCG8 TRIM27 COL24A1 DPP10 DNAJC1 LAMA3 CCDC38 WDR91 SMC2 CPED1 AQP8 ZNF641 CEP350 PLEKHA4 IGSF9B CNKSR1
PCNX1 PNLIPRP1 SYT16 KMT2C SPEM1 ARAP3 ZEB1 GPR137C TCF12 CTNNA1 RBM19 TSC22D4 BCL9 RALGAPB PCDHB11 AFF2 IGSF22 SLC6A5 ZNF606 WDFY3 SLCO4A1 CD1E RNMT ZNF385B ASB11
NPY5R GATA1 RIMS1 CDH7 ZCCHC24 POMT1 LRCH3 FSHR THOP1 TM9SF3 TRAM1L1 LRRC14B DAB2 ABLIM1 TCHHL1 DAZAP2 TNIP3 NRXN3 LILRB5 ZNF530 AACS ZNF781 OR4K14 ANKRD36C GSTA1
FAM234A SLC19A1 KLHL32 FABP12 RALGAPA2 SEC31B SSTR4 ABCA13 ITPRID1 MYH1 ABCD1 MAP3K4 SLC38A10 UBR3 OR4B1 NBPF10 CSMD3 LRP2 PJA1 ADGRB1 RLF GFRA1 TIAM1 ATP11A PIK3CG
SPTBN5 CERCAM SLC25A27 DCC RHOA PNLIP BCR ADGRF3 PCDH12 ZNF845 OSBPL7 CSF3R MTBP PDCD4 ZNF419 KLHL33 EPC2 GRM3 GALNT9 SHROOM3 ARHGAP8 TRUB1 CRISP2 MYH11 FBXO28
SIGLEC12 ARHGAP19 TMEM200C EP300 MYOCD OR52K2 TMEM117 ANKRD55 CAMSAP2 GSDMB ANO5 NUMA1 FRMPD3 SPATA31D4 RB1 AHSA2P LCN2 DLGAP1 ELAVL3 GEM FNDC1 KCNA10 ADCY6 ORM1 LYPD4
KCNA3 HR ARID1A ESX1 MUC17 PAH CA13 ATP13A1 PRR5-ARHGAP8 LFNG SACK1H KNL1 RNF41 GPC6 GFRA3 INSRR COL27A1 DNMT3A LPIN3 NCR1 KLRB1 CCAR1 HHIPL1 ARSH MUC4
MED23 PYGM MYH15 PPP3R2 NLRC5 RIPOR2 ZNF569 TNN DCHS1 RASGRP3 UBASH3A AQP4 GPRC5B PRB4 FOXN2 FAM131C LMX1A DNAJB11 BTBD8 IHO1 ZNF584 OR52A5 ITGAM EEF2KMT ALOX5
ENPEP CTAGE4 SCN1A ZEB2 FASN RAI1 PEG3 KRTAP10-7 OR8B8 HCLS1 ZSCAN5B TEX10 CRB1 PLCH2 MUC16 PREX1 MAML3 ANKRD13C HTR1B APOOL CLDN24 BCKDHB TBX15 PCDHB7 AEBP1
ZDHHC15 SORCS1 IFI44L CR2 CLSTN2 ZNF33B DDX25 MYO18B POU3F3 ZNF836 HPR FRS3 DMBT1 C6 ENOSF1 FLG USP54 BAIAP2L1 KLHL1 LILRA4 CACNB2 SLC39A12 NUDT1 KLK13 CWH43
PLIN4 PCDHB1 NRXN2 DNAH3 PDILT GIMAP7 SLC4A10 GSTZ1 LTBP4 XPO1 ADAMTS20 PRKDC MFF KIFAP3 SPNS3 PTCHD3 HIPK3 PRPF6 SLC9B1 LRP1B MARCO DSG4 HBS1L RIN2 DPP6
UQCC1 CABP7 KCNJ9 ADAMTS12 PRSS36 HYDIN GULP1 PCDHGA2 DSCAML1 FRG1 MSR1 TBC1D29P ZFYVE9 PRKCB KRT8P11 FHL5 SHROOM1 KCNA2 AKR7L HFM1 CCBE1 TP53 ABCC3 KCNA4 PCDH10
TCEAL5 IL36R DOP1B DNAH1 CDC14B MRS2 NUP58 POLR3A CACNA1H KRT75 PIK3C2B SYCE1 SLC5A12 HS3ST4 GCN1 WWP1 CFH ABCA1 DNAH9 FLNC B4GALT6 SYT13 AFAP1L2 DDX10 ADHFE1
RBP3 EIF2B3 OR5H15 SCN5A ABCG1 VPS13D PDE4DIP DDX41 ABI3BP CCR10 CELSR1 RIMS2 ELAC2 CARD6 FRZB COL6A2 TOGARAM1 ANK3 CDH1 CNTNAP4 TIMELESS BEND2 MOGS PKP1 CES3
LCT MYD88 ZNF799 CNTNAP2 OR14K1 PCBP4 NPVF SPTBN2 NUDT4 NECTIN4 AMZ1 SLCO2B1 EDC4 UNC80 USP32 COL5A3 OR5C1 CD84 SAMD9 SYNE1 MYCBP2 POM121 TXNDC5 NLGN3 GSR
ZNF214 POTED MTERF1 KIAA1755 ELMO1 FGD5 STEAP1B PKD1 KRT83 KCNJ8 TRIM64C MMEL1 FBP2 DENND2B GOLGA6L2 USP41P CFAP97 UBR5 PXDN P4HA3 POLI DDX12P CCN6 PARP12 TANGO6
OR52W1 ITGB1 AFF4 ITIH6 PTPN6 WDR90 COBLL1 ARRDC5 JARID2 IDS SACK1B VWA3A CUX2 CC2D1B STK11IP TUBB8 LACTB2 DIP2C YEATS2 MAP3K5 ORC2 TRIM25 DDX60L LAMA2 ITGA7
WDR33 VSIG10 ZNF479 NUDT7 ZSCAN1 ZNF716 NAA16 SORBS2 HLA-DRB5 LAMA5 NDN SNHG29 ANKK1 FCHO1 SIRT3 LEO1 GPR160 PCDHB4 CYLD SYNE2 MCPH1 USP29 SPHKAP HCRTR2 SMG1
SSC5D ZFP28 NBPF4 MPEG1 EIF2D IRS1 RGS6 RYR2 OR2T34 HEY1 PHLDB1 PLG HEATR5A CTRC CDRT15 CDK5RAP2 COL4A1 CYBB MACF1 DNM2 MYH4 PCNX2 ZNF536 TMEM170B MED12
NLRP12 PKD1L1 NOTCH1 FAT3 SLC2A14 ITPR3 SPATA19 POTEE SIRPB1 RAD21L1 SLC10A2 CDA ODAD1 UTP6 RPS6KC1 CSPP1 WNT10A ABCF3 LRRTM1 LMLN RANBP2 CTNNA3 CUBN AHNAK EPB41L5
HPSE2 MROH7 CCND3 PODXL2 BEND3 CACUL1 SPTA1 GGT2P HOXB1 KRTAP13-2 OXCT1 RRAD MFRP MTCL2 XKR7 MMP10 YJU2B RNF152 ZAR1L ADAM2 COL21A1 USP24 TTN COL18A1 CCZ1
POTEI ATRN ADAMTS15 LILRA6 KATNA1 SLC35F4 SERPINA1 ANKS1B GPR158 STAT2 DENND6A BAIAP3 ATM FAM86C1P ACSM2A ANKFN1 CYP4A11 VN1R4 KIF13B BTBD9 PAPSS1 MSH2 SPATA31D1 HES1 PRPF39
PPP1R3A ZBTB39 ZNF544 MYT1L AFDN OR5AC2 WFDC5 ACTN2 PCDH15 CSMD2 GRIK2 WNT5B NLRP3 ZNF729 ALKBH8 SIGLEC7 ABCB1 PHF2 THRB SPTLC1 PCDHA4 KRT85 IGHV1OR21-1 PXN TMC5
NR1H4 EML6 GRID2IP PI4KB EHBP1 CDH11 GZMA AGRN APLF MAGEC1 LYPD5 PF4 TSNARE1 RAB3GAP1 KANK4 ARHGAP33 ZW10 SUMF2 CLPB USF3 DNHD1 RUBCN KIR3DL1 HSPA1L KIF16B
CSPG4 SLC4A2 OR8D1 LSM4 ADAMTSL2 DSC2 ASXL3 SIGLEC6 ZIM3 SLC8A1 CHRNB4 KAZN IFT38 GFOD2 NEB SQSTM1 MTIF3 DYNC2H1 ZNF521 ELOA2 UPK3BL1 GRM1 MUC12 FGD4 OR4M1
URB2 MYOC ST7 SIGLEC10 LARP4 ARSF NUP62 RGS14 ABCA4 UBE3C CTNS DNM1L FAM90A1 XIRP1 SLC18A2 ICE1 NR1H2 PCDHG@ DEPDC5 DMD NOS1 ABCC12 CWC22 UBN1

Set: NCI-H64
